Set: PMC7500008 F2
Species: Homo sapiens
Database: Enrichr library PFOCR Pathways 2023
Study: PMC7500008
Set type: genes read from a pathway figure of a published paper
Resource: https://pfocr.wikipathways.org/

Genes (17):
- SMAD4 (SMAD family member 4)
- RAD21 (RAD21 cohesin complex component)
- MYT1 (myelin transcription factor 1)
- DBF4 (DBF4-CDC7 kinase regulatory subunit)
- SMAD3 (SMAD family member 3)
- MDM2 (MDM2 proto-oncogene)
- SKP2 (S-phase kinase associated protein 2)
- BUB3 (BUB3 mitotic checkpoint protein)
- CDK7 (cyclin dependent kinase 7)
- PCNA (proliferating cell nuclear antigen)
- CDK2 (cyclin dependent kinase 2)
- MAK (male germ cell associated kinase)
- MED1 (mediator complex subunit 1)
- COMP (cartilage oligomeric matrix protein)
- PI3 (peptidase inhibitor 3)
- BUB1 (BUB1 mitotic checkpoint serine/threonine kinase)
- E2F1 (E2F transcription factor 1)
